positive regulation of ATPase-coupled calcium transmembrane transporter activity
Bos taurus, Gene Ontology annotations

Any process that activates or increases the frequency, rate or extent of an ATPase-coupled calcium transmembrane transporter activity.

Identifier: GO:1901896
Synonyms: activation of ATP phosphohydrolase (Ca2+-transporting); activation of Ca(2+)-transporting ATPase activity; activation of Ca2+-pumping ATPase activity; activation of Ca2+-transporting ATPase activity; activation of calcium transporting ATPase activity; positive regulation of ATP phosphohydrolase (Ca2+-transporting)
Parent terms: is a positive regulation of ion transmembrane transporter activity; is a positive regulation of ATP-dependent activity; is a regulation of ATPase-coupled calcium transmembrane transporter activity
Aspect: biological process
Evidence codes: ISS sequence or structural similarity

Genes annotated directly (1):
- ATP2A1 (ATPase sarcoplasmic/endoplasmic reticulum Ca2+ transporting 1): involved in, ISS
